Organism: Arabidopsis thaliana
Source: miEAA, miRBase Seed family mature

microRNAs (3):
ath-miR319a, ath-miR319b, ath-miR319c

microRNA set: UGGACUG
